Relations of Homo sapiens SLC25A34 in curated interaction databases, through Pathway Commons

SLC25A34 interacts with ABCA1 (HPRD) [PMID 12054535]; NR3C1 (BioGRID) [PMID 31182584].